# nucleus (part 1 of 2)

Organism: Sus scrofa
Source: Gene Ontology annotations
Aspect: cellular component
Further genes annotated only to more specific terms: 805
Evidence codes: EXP inferred from experiment; IBA biological aspect of ancestor; IC inferred by curator; IDA direct assay; IEA electronic annotation; ISO sequence orthology; ISS sequence or structural similarity

A membrane-bounded organelle of eukaryotic cells in which chromosomes are housed and replicated. In most cells, the nucleus contains all of the cell's chromosomes except the organellar chromosomes, and is the site of RNA synthesis and processing. In some species, or in specialized cell types, RNA metabolism or DNA replication may be absent.

Genes annotated directly (69):
- TRIM26 (tripartite motif containing 26): is active in, IEA | located in, IEA; ISS
- MASTL (microtubule associated serine/threonine kinase like): is active in, IBA | located in, IDA PMID:23843240; IEA
- PSMB4 (proteasome 20S subunit beta 4): is active in, IEA | located in, IEA; ISS
- PPARG (peroxisome proliferator activated receptor gamma): located in, IDA (part of adipose tissue) PMID:23296834; IEA; ISS
- MTUS2 (microtubule associated scaffold protein 2): is active in, IBA | part of, IEA
- WEE2 (WEE2 oocyte meiosis inhibiting kinase): is active in, IBA | located in, IDA PMID:21123961; IEA
- POU2F1 (POU class 2 homeobox 1): located in, IC PMID:24368669; IEA
- DHFR (dihydrofolate reductase): is active in, IEA | located in, ISS; IEA
- NR6A1 (nuclear receptor subfamily 6 group A member 1): is active in, IBA; IEA | located in, IEA; ISS
- IRF3 (interferon regulatory factor 3): is active in, IBA | located in, EXP PMID:33486326; EXP PMID:35891444; EXP PMID:36099692; IEA
- HMGB1 (high mobility group box 1): is active in, IBA | located in, EXP PMID:32321806; EXP PMID:35632744; IEA
- NFKBIL1 (NFKB inhibitor like 1): is active in, IBA; IEA | located in, IEA; ISS
- SOX9 (SRY-box transcription factor 9): is active in, IBA | located in, IDA (part of endothelial cell; part of aortic valve) PMID:26634652; IEA; ISS
- DYNLT4 (dynein light chain Tctex-type 4): located in, IEA; ISS | part of, ISS
- TNP2 (transition protein 2): is active in, IBA | located in, IDA PMID:1627265; IEA; ISS
- GATA4 (GATA binding protein 4): is active in, IBA | located in, IDA PMID:15059951; IEA
- LHX3 (LIM homeobox 3): is active in, IBA | located in, IDA PMID:10195693; IEA
- REL (REL proto-oncogene, NF-kB subunit): is active in, IBA | part of, IEA
- MX2 (MX dynamin like GTPase 2): is active in, IBA | located in, IDA PMID:18977535; IEA
- TRMT1 (tRNA methyltransferase 1): is active in, IBA; IEA
- GAPDH (glyceraldehyde-3-phosphate dehydrogenase): located in, ISS; IEA | part of, IEA
- STAT1 (signal transducer and activator of transcription 1): is active in, IBA | located in, EXP PMID:35076286; ISS; IEA
- QKI (QKI, KH domain containing RNA binding): is active in, IBA; IEA | located in, IEA; ISS | part of, IEA
- ANKLE1 (ankyrin repeat and LEM domain containing 1): colocalizes with, IEA
- OAS1 (2'-5'-oligoadenylate synthetase 1): is active in, IEA | located in, ISS; IEA
- KLHL22 (kelch like family member 22): colocalizes with, IBA; IEA | located in, IEA
- AKIRIN2 (akirin 2): is active in, ISS; IBA | located in, ISS; IEA
- OGT (O-linked N-acetylglucosamine (GlcNAc) transferase): is active in, IEA | located in, IEA; ISS
- PPP2CA (protein phosphatase 2 catalytic subunit alpha): is active in, ISS; IEA | located in, ISS; IEA
- RNH1 (ribonuclease/angiogenin inhibitor 1): is active in, IEA; ISS | located in, IEA; ISS
- RELB (RELB proto-oncogene, NF-kB subunit): is active in, IBA | located in, IEA | part of, IEA
- CASP3 (caspase 3): located in, IDA (part of preadipocyte) PMID:23313858; IEA
- DDX11 (DEAD/H-box helicase 11): colocalizes with, IEA | is active in, IBA | located in, IEA
- PRKACA (protein kinase cAMP-activated catalytic subunit alpha): located in, EXP PMID:9521123; IEA; ISS | is active in, IBA
- CASP14 (caspase 14): located in, IEA | part of, IEA
- DND1 (DND microRNA-mediated repression inhibitor 1): is active in, IBA | located in, IDA (part of cumulus granulosa cell) PMID:22730312; IEA
- RPS6 (ribosomal protein S6): located in, IDA (part of trophectodermal cell) PMID:24508636
- PRM1 (protamine 1): located in, IDA PMID:1627265; IEA
- TMSB4X (thymosin beta 4 X-linked): part of, IDA PMID:15466884
- RGS2 (regulator of G protein signaling 2): located in, ISS | part of, IEA
- JUN (Jun proto-oncogene, AP-1 transcription factor subunit): located in, IDA PMID:25110868; IEA; ISS
- INPPL1 (inositol polyphosphate phosphatase like 1): located in, IDA PMID:12847108; IEA
- WNK1 (WNK lysine deficient protein kinase 1): is active in, IEA; ISS | located in, ISS; IEA
- MYOD1 (myogenic differentiation 1): is active in, IBA | located in, IEA; ISS; ISS PMID:11711431
- S100A6 (S100 calcium binding protein A6): is active in, IBA | located in, IDA PMID:25480733; IEA
- PARG (poly(ADP-ribose) glycohydrolase): is active in, IBA | part of, IEA
- TNP1 (transition protein 1): located in, IDA PMID:1627265; IEA; ISS
- VRTN (vertebrae development associated): located in, IDA PMID:29904281; IEA
- ERH (ERH mRNA splicing and mitosis factor): located in, IEA; ISS; ISO PMID:23145069
- HIF1AN (hypoxia inducible factor 1 subunit alpha inhibitor): colocalizes with, IEA | located in, IEA
- FOXO1 (forkhead box O1): is active in, IBA | located in, IDA (part of endothelial cell of vascular tree) PMID:24280217; ISS; IEA
- TRIM15 (tripartite motif containing 15): is active in, IEA | located in, ISS; IEA
- IL33 (interleukin 33): located in, IEA | part of, IEA
- PIK3R5 (phosphoinositide-3-kinase regulatory subunit 5): located in, EXP PMID:12507995; EXP PMID:15611065; IEA
- TP53 (tumor protein p53): is active in, IBA | located in, IDA (part of granulosa cell) PMID:18703674; IEA; ISS
- STAT5A (signal transducer and activator of transcription 5A): is active in, IBA; IEA | located in, IEA; ISS
- STAT3 (signal transducer and activator of transcription 3): located in, IEA; ISS | is active in, ISS; IBA
- USP47 (ubiquitin specific peptidase 47): is active in, IBA; IEA
- CRABP2 (cellular retinoic acid binding protein 2): is active in, IBA | located in, IEA | part of, IEA
- PRM2 (protamine 2): is active in, IBA | located in, IDA PMID:1627265; IEA; ISS
- TRMT1L (tRNA methyltransferase 1 like): is active in, IBA; IEA
- CDK4 (cyclin dependent kinase 4): is active in, IBA | located in, IDA (part of cumulus granulosa cell; part of oocyte) PMID:23827822; ISS; IEA
- PPP2R1A (protein phosphatase 2 scaffold subunit Aalpha): is active in, IBA; ISS | located in, IEA; ISS
- ANG (angiogenin): is active in, ISS | located in, ISS; IEA
- NELFCD (negative elongation factor complex member C/D): located in, IEA; ISS | is active in, IEA
- PSMB7 (proteasome 20S subunit beta 7): is active in, IBA; IEA | located in, ISS; IEA
- LIPE (lipase E, hormone sensitive type): located in, ISS PMID:15242332
- GJA1 (gap junction protein alpha 1): located in, IDA (part of cumulus granulosa cell) PMID:23827822
- RBM20 (RNA binding motif protein 20): is active in, IDA PMID:33188278; IBA; IEA | located in, IEA

Genes annotated directly: is active in, IBA (544):
A0A286ZHX0, A0A286ZK45, A0A286ZLQ5, A0A286ZMQ5, A0A286ZRB2, A0A286ZRI9, A0A286ZS34, A0A286ZU60, A0A287A1E6, A0A287A207, A0A287A343, A0A287A3I4, A0A287A3P4, A0A287A9I2, A0A287AAB7, A0A287ADF8, A0A287AEC1, A0A287AFW9, A0A287AH51, A0A287AI89, A0A287AS76, A0A287AVJ3, A0A287AWU5, A0A287AXW5, A0A287AZQ6,
A0A287B062, A0A287B5P1, A0A287B5T7, A0A287B6C2, A0A287B9U4, A0A287BCA6, A0A287BGM8, A0A287BH83, A0A287BQY7, A0A4X1SFU0, A0A4X1TUB7, A0A4X1UDW8, A0A4X1V5P2, A0A5G2Q808, A0A5G2QFV9, A0A5G2QHX7, A0A5G2QJ65, A0A5G2QKY7, A0A5G2QNR9, A0A5G2QQZ4, A0A5G2QRP7, A0A5G2QRS4, A0A5G2QTF7, A0A5G2QV38, A0A5G2QV82,
A0A5G2QVR3, A0A5G2QYT7, A0A5G2R160, A0A5G2R286, A0A5G2R5Q3, A0A5G2R788, A0A5G2RD02, A0A5G2RF71, A0A5G2RK49, A0A8D1IP51, A0A8D1RWB4, A0A8W4F6J9, A0A8W4F752, A0A8W4F838, A0A8W4F9T2, A0A8W4FA24, A0A8W4FAP3, A0A8W4FAQ8, A0A8W4FAX5, A0A8W4FD34, A0A8W4FDG2, A0A8W4FFB5, A0A8W4FFS7, A0A8W4FH67, A0A8W4FH83,
A0A8W4FHZ5, A0A8W4FI49, A0A8W4FIH2, A0A8W4FIM5, A0A8W4FJN9, A0A8W4FKA7, A0A8W4FLL3, A0A8W4FLW3, A0A8W4FM65, A0A8W4FN52, A0A8W4FNH2, A0A8W4FNM0, A0A8W4FP41, A0A8W4FP56, A0A8W4FQP5, A0A8W4FR58, ABITRAM, ACTL7B, ACTR10, ADNP2, AEN, AGAP3, AGO3, AKTIP, ALKBH7,
AMMECR1L, ANKRD42, ANXA10, ANXA13, ANXA2, ANXA9, APOBEC2, APTX, ARB2A, ARIH1, ARPC2, ASPSCR1, ATMIN, ATR, AURKA, BASP1, BCL2L12, BCL2L15, BMP2K, BNC2, BNIP3, BNIP3L, BORA, BRWD3, BTG2,
BTG3, BTG4, C2H11orf58, C3H2orf42, CALB2, CARF, CASZ1, CC2D1B, CCAR1, CCDC124, CCDC137, CCDC69, CCDC82, CCNA1, CCNB3, CCNG2, CCNI, CCNJL, CCNO, CCNQ, CDC25A, CDK12, CDK13, CDK15, CDK16,
CDK17, CDK18, CDK3, CDKL1, CDKL3, CDKN3, CENPP, CENPV, CETN1, CETN2, CETN4, CHCHD10, CHEK2, CHM, CHML, CKS1B, CKS2, CLIP1, CLIP2, CLIP3, CLIP4, CLUL1, CNPPD1, COMMD5, CREBRF,
CRLF3, CSNK1D, CSNK1E, CSNK1G1, CSNK1G2, CSNK1G3, CTNND2, CUL4A, CXXC4, DCLK3, DDX17, DDX4, DDX46, DDX49, DDX5, DDX51, DEF6, DET1, DHX30, DICER1, DNAJB3, DNAJB6, DNAJC9, DNASE1, DNASE1L1,
DROSHA, DTYMK, DYRK4, EEF1G, EIF1AD, EIF2AK1, EIF2AK3, EIF2AK4, EIF4H, EIF6, ELP3, ENDOG, EXD2, EXOG, F1RJV0, F1RQ31, F1RTE2, F1RUK3, F1RWB7, F1RWE6, F1S6T5, F1SCP6, F1SPV5, F1SV16, F2Z5K9,
FABP2, FABP3, FABP5, FABP6, FABP7, FAM53A, FAM53C, FEZF2, FGF11, FGF12, FGF13, FGF14, FIGN, FIGNL2, FXR2, GAMT, GEMIN5, GLRX3, GMCL1, GPATCH1, GPATCH2, GPATCH2L, GPATCH8, GPRASP1, GSK3A,
H1-7, HDHD3, HENMT1, HFM1, HNRNPK, HSBP1L1, HSPA13, HSPA14, HSPA1B, HSPA1L, HSPA4, HSPA6, I3L661, I3L7N1, I3LCL5, I3LMY9, I3LTP2, IGF2BP3, IQANK1, IRAK2, IRAK4, ISG15, ISG20L2, ITPA, ITPKA,
JADE2, JADE3, JMJD4, JMY, KHNYN, KIAA1614, KIF11, KIF20A, KPNA5, KPNA6, KPNB1, LENG8, LGALS9, LMO1, LMO3, LOC100515534, LOC100521785, LOC100522163, LOC100626328, LOC100737265, LOC100737981, LOC102166602, LOC102166944, LOC110255204, LOC110257696,
LOC110258488, LOC145303668, LPIN2, LPIN3, LRRFIP1, LTV1, MAGEB10, MAGEB18, MAGEB3, MAGED4, MAGEE2, MAGEF1, MAGEH1, MAPK1, MAPK11, MAPK12, MAPK13, MAPK9, MDFI, MDFIC2, MEAK7, MKNK2, MLF2, MOB3A, MOB3B,
MOB3C, MRNIP, MRPL44, MT4, MX1, MYRFL, NCOA7, NEK11, NGLY1, NKAP, NKAPL, NKTR, NLRP5, NMRAL1, NOS1, NOS2, NOS3, NSMCE2, NTAQ1, NUDT4, NUDT5, NYNRIN, OAZ1, OAZ2, OPTN,
OXR1, P34934, PABIR2, PABPC1L, PABPC4L, PABPC5, PADI1, PADI3, PAFAH1B1, PALD1, PANK4, PARD6A, PARD6G, PCBP2, PCBP3, PCBP4, PFN1, PGBD5, PHF2, PHF24, PHKG1, PHLDA1, PIN4, PITHD1, PIWIL3,
PKIA, PKIB, PKIG, PKP4, PLK4, PLK5, PNLDC1, PNO1, POLDIP3, PP2D1, PPCS, PPEF2, PPIF, PPIG, PPM1B, PPM1F, PPM1N, PPP1R11, PPP1R8, PPP2R1B, PPP2R5A, PPP2R5B, PPP6R1, PPP6R2, PRKAB2,
PRKAG3, PRKCH, PRKRA, PRMT1, PRR7, PSMD1, PSMD13, PSMD14, PSMD2, PSMD4, PSMD6, PSMD8, PSMD9, PSMG1, PSPC1, PTEN, PTGES3, PTGES3L, PTMS, PTPN12, PTPN18, PTPN2, PUS7L, RAD54B, RALYL,
RBM15B, RBM26, RBM27, RBM46, RBMS1, RBMS2, RBMS3, RBP1, RBP2, RCAN3, RESF1, REXO4, REXO5, RFXANK, RGS12, RMND5B, RNASEH1, RPS27A, RRAGB, RRN3, RTCA, RTF2, SAC3D1, SAP30BP, SBNO2,
SCGN, SENP1, SENP2, SENP5, SETD3, SGK1, SGK2, SIRT3, SLC4A1AP, SMARCD1, SMARCD2, SMC5, SORBS1, SORBS3, SPZ1, SRRD, SRSF4, STK35, STOX2, SUMO4, SWT1, SYNPO2L, TBC1D9B, TBCB, TCERG1L,
TESK1, TESK2, TEX10, TEX35, TEX55, THAP2, THAP7, THUMPD1, TLDC2, TMA16, TNPO2, TOB2, TOP3A, TRAIP, TRDMT1, TRIB2, TRMT10B, TRMT10C, TRMT9B, TRO, TSNARE1, TSR2, TSR3, TTBK1, TTC4,
TTLL13, TUBG2, TXNDC2, UBA6, UBE2C, UBE2E2, UBE2N, UBE3D, UBE4A, UBL5, UBN2, URM1, USP13, USP22, USP24, USP30, USP34, USP35, USP36, USP38, USP40, USP46, USP9X, VRK1, WBP2,
WDR38, WDR70, WTIP, XRN1, YBX2, YOD1, ZBED2, ZBTB11, ZC3H11A, ZC3H11D, ZC3H12B, ZC3H12C, ZC3H12D, ZCCHC18, ZCWPW2, ZNF646, ZNF804B, ZNHIT6, ZXDC

Genes annotated directly: located in, IEA | is active in, IBA (10):
- CAMTA2 (calmodulin binding transcription activator 2)
- ELF2 (E74 like ETS transcription factor 2)
- FABP1 (fatty acid binding protein 1)
- FOS (Fos proto-oncogene, AP-1 transcription factor subunit)
- GPX4 (glutathione peroxidase 4)
- H1-6 (H1.6 linker histone, cluster member)
- LMCD1 (LIM and cysteine rich domains 1)
- NFIC (nuclear factor I C)
- PRKAG1 (protein kinase AMP-activated non-catalytic subunit gamma 1)
- PTBP1 (polypyrimidine tract binding protein 1)

Genes annotated directly: located in, IEA; ISS (33):
- APP (amyloid beta precursor protein)
- AQP1 (aquaporin 1)
- ASPA (aspartoacylase)
- BAG6 (BAG cochaperone 6)
- CFTR (CF transmembrane conductance regulator)
- COPS6 (COP9 signalosome subunit 6)
- DCP1A (decapping mRNA 1A)
- DLD (dihydrolipoamide dehydrogenase)
- DLST (dihydrolipoamide S-succinyltransferase)
- DSG1 (desmoglein 1)
- DUSP29 (dual specificity phosphatase 29)
- FASLG (Fas ligand)
- HMOX1 (heme oxygenase 1)
- HPD (4-hydroxyphenylpyruvate dioxygenase)
- IGFBP3 (insulin like growth factor binding protein 3)
- LOC100739163 (glutathione S-transferase P-like)
- MSRB1 (methionine sulfoxide reductase B1)
- MYD88 (MYD88 innate immune signal transduction adaptor)
- MYO6 (myosin VI)
- OGDH (oxoglutarate dehydrogenase)
- PIP4K2A (phosphatidylinositol-5-phosphate 4-kinase type 2 alpha)
- POU1F1 (POU class 1 homeobox 1)
- POU3F3 (POU class 3 homeobox 3)
- PPP1R10 (protein phosphatase 1 regulatory subunit 10)
- RALGAPA1 (Ral GTPase activating protein catalytic subunit alpha 1)
- SNCA (synuclein alpha)
- SNRPD2 (small nuclear ribonucleoprotein D2 polypeptide)
- SNRPE (small nuclear ribonucleoprotein polypeptide E)
- SPAST (spastin)
- TGFBR1 (transforming growth factor beta receptor 1)
- UCHL5 (ubiquitin C-terminal hydrolase L5)
- UIMC1 (ubiquitin interaction motif containing 1)
- WDR62 (WD repeat domain 62)

Genes annotated directly: is active in, IBA | located in, IEA (1997):
A0A286ZL75, A0A286ZU77, A0A286ZVX9, A0A286ZY63, A0A286ZYL9, A0A286ZYR6, A0A287A0S5, A0A287A1S9, A0A287A3T5, A0A287A468, A0A287A520, A0A287ABY1, A0A287AC28, A0A287ACV2, A0A287AGK9, A0A287AI91, A0A287ALJ8, A0A287AM16, A0A287AP59, A0A287AVL6, A0A287AVR8, A0A287B3D1, A0A287B4F4, A0A287B5T3, A0A287B6G2,
A0A287B9F8, A0A287BC38, A0A287BG79, A0A287BI96, A0A287BKF7, A0A287BQB1, A0A287BRG1, A0A287BSZ5, A0A4X1T9G5, A0A4X1U928, A0A5G2QA61, A0A5G2QBJ8, A0A5G2QDM0, A0A5G2QDQ9, A0A5G2QDW9, A0A5G2QGV0, A0A5G2QH96, A0A5G2QIC6, A0A5G2QIU1, A0A5G2QK72, A0A5G2QK82, A0A5G2QLC4, A0A5G2QM61, A0A5G2QRU4, A0A5G2QTQ5,
A0A5G2QUA8, A0A5G2QX31, A0A5G2QZ84, A0A5G2R000, A0A5G2R0N0, A0A5G2R2K6, A0A5G2R2P2, A0A5G2R591, A0A5G2RCB7, A0A5G2RD63, A0A5G2RE51, A0A5G2REG7, A0A5G2REV4, A0A5G2RG11, A0A8D0NER3, A0A8D1C1A9, A0A8W4F892, A0A8W4F948, A0A8W4FA99, A0A8W4FAS3, A0A8W4FCQ5, A0A8W4FG93, A0A8W4FGS2, A0A8W4FHE4, A0A8W4FHF0,
A0A8W4FIB7, A0A8W4FKF4, A0A8W4FLF1, A0A8W4FLH5, A0A8W4FM57, A0A8W4FMS6, A0A8W4FN54, A0A8W4FPJ7, A0A8W4FPT9, A0A8W4FQI9, A0A8W4FQR6, A1CF, ABRAXAS1, ABRAXAS2, ACRBP, ACTL7A, ADAT2, ADAT3, ADI1, ADIRF, ADK, ADNP, ADPRS, ADRM1, AFG2B,
AGAP2, AGO2, AGTPBP1, AHNAK2, AHR, AHRR, AICDA, AIRE, AK6, AKAP8, AKAP8L, AKIRIN1, ALKBH1, ALKBH6, ALKBH8, ALPK3, ALX1, ALX3, ALX4, AMMECR1, ANAPC11, ANKRA2, ANKRD1, ANKRD2, ANKRD23,
ANKRD54, ANP32A, ANP32E, ANXA4, APBB2, APBB3, APEX1, APEX2, APLF, APOBEC1, ARHGEF5, ARID3A, ARID3B, ARID4A, ARID4B, ARID5A, ARID5B, ARK2C, ARMC12, ARNT, ARRB1, ARVCF, ARX, ASCC3, ASF1A,
ATAD2, ATAD2B, ATAD5, ATF2, ATF3, ATF4, ATF5, ATF6, ATF7, ATF7IP, ATF7IP2, ATN1, ATOH1, ATOH7, ATOH8, ATRX, ATXN1, ATXN1L, ATXN3, ATXN7, AXIN1, AXIN2, BACH1, BAG1, BAG4,
BANF1, BANF2, BARHL1, BARHL2, BARX1, BARX2, BATF, BATF2, BATF3, BBX, BCL11A, BCL3, BCL6B, BCORL1, BEND6, BEX4, BHLHA15, BHLHA9, BHLHE22, BHLHE23, BHLHE40, BHLHE41, BIRC2, BLM, BMAL1,
BMAL2, BNC1, BOLA2B, BRAT1, BRD1, BRD2, BRD3, BRD4, BRD7, BRD9, BRDT, BRF1, BRF2, BRIP1, BRPF1, BRPF3, BRWD1, BSX, BTBD18, BTRC, BUB1, BUB1B, C15orf39, CACYBP, CAMTA1,
CAND1, CAND2, CARNMT1, CBFA2T2, CC2D1A, CCAR2, CCDC174, CCDC85B, CCNC, CCND1, CCND3, CCNDBP1, CCNE1, CCNE2, CCNF, CCNH, CCNK, CCNL1, CCNL2, CCNP, CCNT1, CCNT2, CDAN1, CDC6, CDC7,
CDCA2, CDCA4, CDCA5, CDCA7L, CDIN1, CDIP1, CDK10, CDK19, CDK2, CDK20, CDK2AP1, CDK2AP2, CDK6, CDK8, CDKL2, CDKL5, CDKN1A, CDKN1C, CDKN2A, CDKN2C, CDKN2D, CDT1, CDX1, CDX2, CDX4,
CDYL, CDYL2, CEBPA, CEBPD, CEBPE, CEBPG, CEBPZ, CELF4, CELF5, CELF6, CENPA, CENPB, CENPF, CENPH, CENPQ, CENPU, CERKL, CFP, CGGBP1, CHAF1A, CHAF1B, CHCHD2, CHCT1, CHD1L, CHD2,
CHD3, CHD5, CHD6, CHD7, CHFR, CHRAC1, CHTF18, CIART, CIB1, CIC, CILK1, CIPC, CIRSR, CITED1, CITED2, CITED4, CIZ1, CLK2, CLK3, CLP1, CMPK1, CMTR1, CMTR2, CNOT6, COPRS,
COQ7, CPEB2, CPEB3, CPEB4, CRAMP1, CRBN, CREB3, CREB3L1, CREB3L2, CRTC1, CRTC2, CRTC3, CRX, CRY1, CRY2, CSNK2A1, CSRNP1, CSRNP2, CSRNP3, CSRP1, CSRP2, CSRP3, CST11, CTBP2, CTCFL,
CTNNB1, CTNNBIP1, CTNND1, CUL2, CUX1, CUX2, CXXC5, DACH1, DACH2, DAPK3, DAXX, DBP, DBR1, DCAF1, DCAF7, DCLRE1A, DCLRE1B, DCLRE1C, DCUN1D2, DCUN1D3, DCUN1D4, DCUN1D5, DDB2, DDIAS, DDX19B,
DDX25, DDX31, DDX3X, DDX42, DDX47, DEAF1, DEK, DEPDC1, DIDO1, DLGAP5, DLX1, DLX2, DLX3, DLX4, DLX5, DLX6, DMBX1, DMRT2, DMRT3, DMRTA1, DMRTA2, DMRTC2, DMTF1, DMWD, DNASE1L3,
DNMT1, DNMT3A, DNMT3B, DNMT3L, DNPH1, DNTT, DNTTIP1, DONSON, DOT1L, DPPA2, DPPA4, DPRX, DRGX, DTL, DTWD1, DUSP1, DUSP12, DUSP16, DUSP2, DUSP4, DUSP5, DYRK1B, DYRK2, DYRK3, E4F1,
EAPP, EBF1, EBF2, EBF3, EBF4, ECPAS, ECT2, EDF1, EEF1E1, EGLN1, EGLN3, EGR1, EGR4, EHF, EHMT1, EHMT2, EIF4ENIF1, ELAC1, ELF1, ELF3, ELF4, ELK4, ELP5, EMX1, EMX2,
EN1, EN2, EOMES, EPM2A, ERCC2, ERFL, ERG, ESCO1, ESCO2, ESPL1, ESRRA, ESRRG, ETS1, ETS2, ETV1, ETV2, ETV3, ETV4, ETV5, ETV6, ETV7, EVX1, EVX2, EWSR1, EXO1,
EXO5, EYA1, EYA2, EYA3, EYA4, F1RKN1, F1RP82, F1RQ46, F1RYG3, F1RYG7, F1S1P4, F1S2L9, F1SCQ0, F1SCQ2, F1SEY5, F1STP6, FAM111A, FAM111B, FAM120B, FAM170A, FAM50A, FAM50B, FAM53B, FANCD2, FANCL,
FBH1, FBXL21, FBXL3, FBXO38, FBXO5, FEM1B, FEN1, FERD3L, FEV, FEZF1, FGF1, FGF2, FHL2, FIBP, FIGNL1, FLCN, FLII, FMN1, FMR1, FOSB, FOSL1, FOSL2, FOXA1, FOXA2, FOXA3,
FOXB1, FOXB2, FOXC1, FOXC2, FOXD1, FOXD2, FOXD3, FOXD4, FOXE1, FOXE3, FOXF1, FOXF2, FOXG1, FOXI1, FOXI2, FOXJ1, FOXJ2, FOXJ3, FOXK1, FOXK2, FOXL1, FOXL3, FOXM1, FOXN1, FOXN2,
FOXN3, FOXN4, FOXO3, FOXO4, FOXO6, FOXP2, FOXP3, FOXP4, FOXQ1, FOXR1, FOXR2, FOXS1, FUBP1, FUBP3, FUS, FXR1, FYRD1, G2E3, GABPA, GABPB1, GADD45A, GATA1, GATA3, GATA5, GATAD1,
GBX1, GBX2, GCFC2, GCM1, GCM2, GFI1B, GGNBP2, GLI2, GLI3, GLI4, GLIS1, GLIS2, GLIS3, GMEB2, GMNC, GMNN, GON4L, GPBP1, GPBP1L1, GPRASP2, GPRASP3, GRHL1, GRHL2, GRHL3, GSC,
GSC2, GSX1, GSX2, GTF2I, GTF2IRD1, GTF3A, GTF3C1, GTF3C2, GTF3C3, GZF1, H1-0, H1-3, H2AB2, H2AC1, H2AC12, H2AC14, H2AC18, H2AC20, H2AC21, H2AC25, H2AC4, H2AC6, H2AC7, H2AJ, H2AL1Q,
H2AX, H2AZ1, H2AZ2, H2BC1, H2BC11, H2BC18, H2BC2, H2BC21, H2BC26, H2BC5, H2BC8, H2BK1, H2BL1, H3-3A, H3C14, HABP4, HAND1, HAND2, HASPIN, HBP1, HDGFL2, HELLS, HELT, HES1, HES2,
HES3, HES4, HES5, HES6, HES7, HESX1, HEY1, HEY2, HEYL, HIC1, HIF1A, HIF3A, HIKESHI, HINFP, HINT1, HIPK1, HIPK2, HIPK3, HIPK4, HIRIP3, HIVEP1, HIVEP2, HLF, HLTF, HMBOX1,
HMG20A, HMG20B, HMGA1, HMGA2, HMGB4, HMGN1, HMGN2, HMGN4, HMX1, HMX2, HMX3, HNF4A, HNF4G, HNRNPC, HNRNPL, HNRNPM, HNRNPUL1, HNRNPUL2, HOXA1, HOXA10, HOXA11, HOXA13, HOXA2, HOXA3, HOXA5,
HOXA7, HOXA9, HOXB1, HOXB13, HOXB2, HOXB3, HOXB5, HOXB6, HOXB7, HOXB8, HOXB9, HOXC10, HOXC11, HOXC13, HOXC5, HOXC6, HOXC8, HOXC9, HOXD1, HOXD10, HOXD11, HOXD13, HOXD3, HOXD8, HOXD9,
HP1BP3, HPF1, HSBP1, HSF1, HSF2, HSF4, HSF5, HSPA5, HSPA8, HSPB6, HSPB7, HSPB8, HSPB9, HSPH1, HUWE1, I3LDQ8, ID1, ID3, ID4, IER3, IFI35, IGF2BP1, IGF2BP2, IGHMBP2, IK,
INCENP, ING1, ING2, ING3, ING5, INKA1, INKA2, INO80D, INPP5E, INSM1, INSM2, INTS11, IP6K1, IP6K2, IP6K3, IPO5, IPPK, IQGAP1, IRAK1, IRF2BP2, IRF2BPL, IRF4, IRF5, IRF6, IRF9,
IRX1, IRX2, IRX3, IRX4, IRX5, IRX6, ISL1, ISL2, ISX, ITPKC, JADE1, JARID2, JAZF1, JDP2, JMJD6, JMJD8, JPT1, JPT2, JRK, JRKL, KAT6A, KAT7, KCNIP3, KDM1A, KDM4A,
KDM4B, KDM4C, KDM5A, KDM5B, KDM5C, KDM5D, KDM7A, KHDRBS2, KHDRBS3, KIF18A, KIF18B, KIF20B, KIF23, KIFC1, KIN, KLF12, KLF14, KLF15, KLF16, KLF17, KLF5, KLF6, KLF7, KLF8, KLHL15,
KLHL31, KMT5A, KMT5B, KMT5C, KPNA2, KPNA4, L3MBTL1, L3MBTL2, LANCL2, LARP6, LAS1L, LATS2, LBH, LBX1, LBX2, LDB1, LDB2, LHX4, LHX5, LHX8, LHX9, LIG1, LIG3, LIMD1, LIMK1,
LIMK2, LIN54, LMO2, LMX1A, LMX1B, LOC100152623, LOC100153093, LOC100154405, LOC100155267, LOC100157664, LOC100157987, LOC100359361, LOC100511379, LOC100513119, LOC100513130, LOC100513362, LOC100513741, LOC100514110, LOC100514656, LOC100516355, LOC100516615, LOC100517149, LOC100517161, LOC100517731, LOC100517751,
LOC100520720, LOC100520903, LOC100521069, LOC100521431, LOC100524144, LOC100525433, LOC100620532, LOC100620992, LOC100622424, LOC100622590, LOC100623035, LOC100623639, LOC100624295, LOC100624329, LOC100626048, LOC100627222, LOC100627241, LOC100627608, LOC100627632, LOC100627762, LOC100737756, LOC100737912, LOC100738050, LOC100738134, LOC100739480,
LOC102158190, LOC102159861, LOC102160361, LOC102163337, LOC102164547, LOC102165761, LOC102165847, LOC102167213, LOC102167351, LOC106504154, LOC106504178, LOC106504195, LOC106506652, LOC106508100, LOC106508762, LOC110255212, LOC110255247, LOC110257872, LOC110257873, LOC110257891, LOC110257895, LOC110257904, LOC110257906, LOC110257907, LOC110258060,
LOC110258323, LOC110258620, LOC110258874, LOC110259300, LOC110259370, LOC110259662, LOC110261286, LOC110261288, LOC110261296, LOC110261306, LOC110261309, LOC110261311, LOC110261312, LOC110261313, LOC110261314, LOC110261320, LOC110261321, LOC110261337, LPXN, LRPPRC, LYL1, MACC1, MACROH2A1, MACROH2A2, MAD2L1BP,
MAD2L2, MAF, MAFA, MAFF, MAFG, MAFK, MAK, MAMSTR, MAPK14, MAPK15, MAPK3, MAPK6, MAPKAPK2, MARCHF7, MATR3, MAZ, MBD5, MBD6, MBTD1, MCM3, MCM3AP, MCM5, MCM7, MCM8, MDFIC,
MDN1, MECP2, MEF2B, MEIG1, MEIOB, MEIOC, MEIS2, MEIS3, MEOX1, MEOX2, MESP1, MESP2, METTL14, METTL16, METTL18, METTL22, METTL23, METTL3, MGA, MID1IP1, MIS18A, MIXL1, MKI67, MKKS, MKX,
MLLT10, MLLT6, MLXIP, MLXIPL, MND1, MNT, MNX1, MOB2, MOK, MORC1, MORC2, MORC3, MORC4, MPLKIP, MRTFA, MRTFB, MSC, MSGN1, MSH2, MSH3, MSH4, MSH6, MSX1, MSX2, MTDH,
MTF1, MTF2, MTOR, MTPN, MTUS1, MUS81, MUTYH, MVP, MXD1, MXD3, MXD4, MXI1, MYB, MYBL1, MYBL2, MYCBP, MYCBP2, MYCN, MYF6, MYG1, MYPOP, MYT1, MZF1, N4BP1, NAA40,
NAB1, NAB2, NACC1, NACC2, NANOG, NAP1L1, NAP1L2, NAP1L3, NAP1L4, NCAPH2, NCBP1, NCBP2, NCBP2L, NCBP3, NCOA1, NCOA2, NCOA3, NEDD8, NEIL1, NEIL2, NEIL3, NEK7, NEUROD1, NEUROD2, NEUROD4,
NEUROD6, NEUROG1, NEUROG2, NEUROG3, NEXMIF, NFAT5, NFATC2, NFATC3, NFATC4, NFE2, NFE2L2, NFE2L3, NFIA, NFIB, NFIL3, NFILZ, NFKB1, NFKBID, NFKBIZ, NFX1, NFXL1, NGRN, NHLH1, NHLH2, NKX1-1,
NKX1-2, NKX2-1, NKX2-2, NKX2-3, NKX2-4, NKX2-5, NKX2-6, NKX2-8, NKX3-1, NKX3-2, NKX6-1, NKX6-2, NKX6-3, NLK, NLRC5, NMNAT1, NOAZFP, NOBOX, NOL9, NONO, NOSIP, NOTO, NOVA2, NPAS1, NPAS3,
NPAS4, NPAT, NR0B2, NR1D1, NR1D2, NR1H2, NR1H4, NR1I2, NR1I3, NR2C1, NR2E1, NR2E3, NR2F1, NR2F2, NR2F6, NR3C2, NR4A1, NR4A2, NRIP1, NRL, NSD1, NSD2, NSD3, NSFL1C, NSMCE1,
NSMCE4A, NSMF, NSUN2, NTHL1, NUDT16, NUFIP1, NUPR1, NUPR2, NVL, NXF1, NXN, OAZ3, ODAM, OIP5, OLIG1, OLIG2, OLIG3, ONECUT1, ONECUT2, ONECUT3, OSR1, OSR2, OTUD7A, OTUD7B, OTX1,
OVOL1, OVOL2, OVOL3, PABIR1, PABPC1, PABPN1, PADI4, PADI6, PANK2, PANK3, PAPOLA, PAPOLG, PARD6B, PARN, PARP12, PARP14, PARP15, PARP9, PASK, PAWR, PAX1, PAX2, PAX3, PAX4, PAX5,
PAXBP1, PAXIP1, PAXX, PBX1, PBX2, PBX4, PBXIP1, PCBP1, PCIF1, PCLAF, PCNP, PDCD5, PDIK1L, PDS5B, PDX1, PEG3, PELP1, PER1, PER2, PER3, PGR, PHAX, PHC2, PHF1, PHF11,
PHF12, PHF13, PHF14, PHF19, PHF23, PHF3, PHF6, PHF7, PHF8, PHIP, PHOX2A, PHOX2B, PITX2, PITX3, PIWIL1, PIWIL2, PKMYT1, PKNOX1, PKNOX2, PKP1, PKP2, PKP3, PLAA, PLAG1, PLAGL2,
PLCZ1, PLK1, PLK3, PMS1, PNKP, PNRC2, POGZ, POLB, POLDIP2, POLE4, POLH, POLK, POLL, POLM, POP7, POU2AF2, PPARA, PPARGC1B, PPIL4, PPM1A, PPM1E, PPP1CB, PPP2R5C, PPP2R5D, PPP4R2,
PPP5C, PPRC1, PRCC, PRDM12, PRDM13, PRDM14, PRDM15, PRDM16, PRDM2, PRDM4, PRDM5, PRDM6, PRDM8, PRICKLE1, PRKDC, PRMT2, PRMT3, PROX1, PROX2, PRP4K, PRPF39, PRR11, PRRX1, PRRX2, PRX,
PSIP1, PSMA6, PSMA7, PSMA8, PSMB11, PSMD10, PSME3IP1, PSME4, PSMG2, PTBP3, PTF1A, PTMA, PTPA, PTPN13, PTPN22, PTTG1, PTTG1IP, PURA, PURB, PURG, PUS1, PUS10, PUS3, PUS7, PWP1,
PWWP3A, QTMAN, RABL6, RACGAP1, RAD54L, RAD54L2, RAI1, RALY, RANBP6, RANGAP1, RANGRF, RARA, RARB, RARG, RASSF1, RASSF2, RASSF5, RAX2, RBAK, RBBP4, RBBP7, RBFOX3, RBM11, RBM24, RBM38,
RBM5, RBM6, RBM7, RBPJL, RECQL4, RECQL5, RELA, REPIN1, REV1, REV3L, REXO1, RFC1, RFC2, RFC3, RFC4, RFX1, RFX2, RFX3, RFX5, RFX6, RFX7, RFX8, RGCC, RGN, RGS14,
RGS22, RGS7BP, RHNO1, RIF1, RIPPLY1, RIPPLY2, RLF, RLIM, RMP64, RNF126, RNF169, RNF20, RNF25, RNF4, RNF40, RNF6, RNF8, RNMT, RPAIN, RPAP2, RRAGA, RRAGC, RRAGD, RRP1, RRP1B,
RSBN1, RTEL1, RUNX3, RXRA, RXRB, RXRG, RYBP, S100A4, S100A5, S100B, S100PBP, SACK1G, SAFB, SAFB2, SALL3, SALL4, SAMD1, SAMD11, SAMD7, SAMHD1, SAMSN1, SAP18, SARNP, SASH3, SATB1,
SATB2, SBNO1, SCAF4, SCAI, SCMH1, SCML2, SCML4, SCNM1, SCRT1, SCRT2, SCX, SENP3, SENP6, SENP7, SERBP1, SERGEF, SERTAD1, SERTAD2, SERTAD3, SETD2, SETD4, SETD6, SETD7, SETDB1, SETDB2,
SF3B3, SFMBT1, SFMBT2, SFPQ, SH3BGRL2, SHLD2, SHMT1, SHOX2, SIK1, SIM1, SIM2, SIRT2, SIRT5, SIRT6, SIX2, SIX3, SIX4, SIX5, SIX6, SKI, SKIL, SKOR1, SKOR2, SKP1, SLC2A4RG,
SLF1, SLF2, SLTM, SMARCA4, SMARCA5, SMARCAD1, SMARCB1, SMARCD3, SMC1A, SMC1B, SMC4, SMC6, SMG1, SMNDC1, SMYD1, SMYD3, SNAI1, SNAI2, SNAI3, SND1, SOBP, SOHLH2, SOX1, SOX12, SOX14,
SOX17, SOX18, SOX21, SOX3, SOX30, SOX5, SOX6, SOX7, SOX8, SP1, SP100, SP110, SP140, SP2, SP5, SP6, SP7, SP8, SP9, SPDEF, SPG11, SPIB, SPIC, SPOCD1, SPOP,
SPOPL, SPRN, SPRTN, SRA1, SRARP, SREBF2, SRF, SRPK1, SRRM4, SS18, SS18L1, SSB, SSBP2, SSBP3, SSBP4, ST18, STAG1, STAG2, STAG3, STK11, STK17A, STK17B, STOX1, STRA8, SUB1,
SUFU, SUMO2, SUMO3, SYAP1, SYNPO2, TADA2A, TADA2B, TAF15, TAL1, TARBP2, TBR1, TBX1, TBX10, TBX15, TBX18, TBX19, TBX20, TBX21, TBX22, TBX4, TBX5, TBX6, TC2N, TCEA1, TCEA2,
TCEA3, TCEANC, TCEANC2, TCERG1, TCF15, TCF20, TCF21, TCF23, TCF24, TCFL5, TCIM, TCL1A, TDG, TDRD3, TDRD9, TDRP, TEF, TESC, TESMIN, TET1, TET3, TFAP2B, TFAP2C, TFAP2D, TFAP2E,
TFAP4, TFCP2L1, TFDP1, TFDP2, TFEB, TFEC, TGIF1, TGIF2, TGS1, THAP1, THAP5, THEMIS, THEMIS2, THRB, THRSP, THYN1, TICRR, TIGD2, TIGD3, TIGD4, TIGD5, TIGD7, TIPARP, TLE1, TLE2,
TLE4, TLE7, TLK1, TLK2, TLX1, TLX2, TLX3, TMEM250, TNFAIP3, TNPO1, TOP2B, TOP3B, TOX, TOX2, TOX3, TOX4, TP53BP1, TP53BP2, TP53INP1, TP53INP2, TP53RK, TP63, TP73, TRAF7, TRIB1,
TRIM24, TRIM33, TRIM66, TRIP13, TRIP4, TRMT10A, TRMT112, TRMT6, TRMT61A, TRNAU1AP, TRNP1, TRUB1, TSC22D3, TSHZ1, TSHZ2, TSHZ3, TSN, TSNAX, TSPYL1, TSPYL2, TSPYL4, TSPYL5, TTF2, TWIST1, TWIST2,
TXN, U2SURP, UBA1, UBA52, UBAP2, UBC, UBD, UBE2E1, UBE2E3, UBE2Z, UBE4B, UBN1, UBOX5, UBP1, UBR5, UBXN2B, UBXN7, UFSP2, UHMK1, UNG, URI1, USB1, USF2, USF3, USP1,
USP10, USP12, USP15, USP18, USP25, USP3, USP39, USP4, USP48, USP5, USP7, VAX1, VAX2, VENTX, VGLL2, VRK2, VRK3, VSX1, VSX2, WAC, WASL, WDR4, WDR5B, WDR76, WRN,
WRNIP1, XBP1, XIAP, XPC, XPO1, XPO5, XRCC1, XRN2, XRRA1, YAF2, YEATS2, YLPM1, ZBED1, ZBED6, ZBP1, ZBTB10, ZBTB16, ZBTB18, ZBTB21, ZBTB22, ZBTB25, ZBTB35, ZBTB38, ZBTB40, ZBTB41,
ZBTB42, ZBTB43, ZBTB46, ZBTB47, ZBTB48, ZBTB5, ZBTB7A, ZBTB7B, ZBTB7C, ZBTB8A, ZBTB8B, ZBTB9, ZC3H14, ZC3H3, ZC3HC1, ZC4H2, ZCWPW1, ZEB1, ZFAT, ZFC3H1, ZFHX2, ZFHX3, ZFHX4, ZFP1, ZFP14

Identifier: GO:0005634
Synonyms: cell nucleus
Parent terms: is a intracellular membrane-bounded organelle
Child terms with annotated genes: nuclear envelope (300); nuclear microtubule (1); nuclear lumen (2873); nuclear inclusion body (10); germ cell nucleus (16); pronucleus (9); nuclear protein-containing complex (1153)
